# FLURAZEPAM

Organism: Homo sapiens
Source: Harmonizome dataset DGIdb Drug Targets 2026
Set type: drug
Association: protein-drug associations by data aggregation and curation
Measurement: association by data aggregation

Genes (20):
GABRR2, GABRR3, GABRR1, TSPO, GABRQ, GABRE, GABRG1, GABRD, GABRB3, GABRB1, GABRG2, GABRP, GABRB2, GABRG3, GABRA4, GABRA6, GABRA3, GABRA2, GABRA5, GABRA1

Link: https://dgidb.org/results?searchType=drug&searchTerms=FLURAZEPAM
